Transcription factor: ATRX (ATRX chromatin remodeler)
Organism: Homo sapiens
Source: TFLink, small- and large-scale evidence

Targets (1587):
ZNF667, ZNF81, MRNIP, BAG5, CFLAR, PIM3, ALAD, CATSPERD, PAAT, DCAF13, PTEN, DDX18, JOSD2, OSBPL1A, BTRC, L3HYPDH, KDM3A, KAT6A, GSR, ARL8B, NOL11, SKP1, MAP2K3, TIGD1, GRSF1,
LMBR1L, AGGF1, VAC14, STPG2, ZFP1, NDUFC1, TMEM256-PLSCR3, SLC66A3, TLCD3B, MRPL40, DERL2, SGF29, SLC66A2, POLG, MNT, PRKAB1, EIF3H, CLPTM1L, ATP5MC2, GRK6, DUS2, ZNF260, S100PBP, ATAD2B, NME4,
CHTF18, RFX7, NFYB, MARCHF3, RPS2, REV1, BSG, FBRS, ZFP36L1, SEC61B, NCBP2AS2, CUL9, MAX, GPATCH8, SGIP1, LRFN4, MGA, PPP5D1P, ARHGEF10, EMC10, CENPBD1P, CAMSAP1, AGPAT5, LRRC27, PLEKHJ1,
ANKRA2, MAP1A, ATP5MJ, ST7L, BCL2L13, TARS1, HSPD1, RO60, SOAT1, SNRNP200, SLC39A13, MIF4GD, BANP, ANG, PSMA4, PITPNM1, STX6, DENND4C, RNF139, SMU1, CSTF1, ABCC5, AP4B1, STX18, KDM4C,
PPP1R37, EXO5, ALG2, MGME1, SSX2IP, ASB8, TRIM7, ITPRID2, RAD52, BCAP29, PTBP1, FZD5, CCNT1, RGL1, LONP1, FDFT1, TFG, NFYA, TBCB, CEP57, ATL2, MACO1, XPO5, BET1L, TUSC1,
GFUS, GRK1, RSPH1, GDF15, TAF9, ZNF10, GALNT6, PTGES2, HADHB, TEAD1, ARGLU1, ZNF773, RPRM, RBM4, NEDD1, ZBTB1, SCAMP4, SPIRE2, CPSF7, YME1L1, NME2, ENDOD1, ZSCAN5A, CCDC25, FRA10AC1,
SLC9D1, YTHDF2, C11orf68, CLIC4, TRPM7, ZNFX1, TMEM179B, AARS2, VPS26C, TRANK1, ZNF839, NME1, BNIP3L, ID3, GUK1, AVPI1, LTO1, CALM1, COMTD1, IFT122, COPS7B, APOO, HAUS3, ZBTB25, PPOX,
MUS81, ZNF345, CHMP1A, UBTD1, PGBD2, MADCAM1, GPX3, SLC44A1, ZNF500, PKNOX1, OCEL1, INPP5A, ZNF79, FAM13A, POLR2I, SFT2D2, LAMP1, G3BP1, EHMT1, PISD, CLCN2, GALR1, MINK1, GNA15, PTPA,
ATRIP, COA8, CHP1, TRAF7, NKD2, EI24, ZNF891, MIS12, CCND2, TUBGCP3, PPP1CC, KIF3A, RAB1A, HOOK2, MUL1, RNF7, DPT, COL6A1, MPHOSPH10, TYR, EWSR1, CYP20A1, TIMM17B, ZNF17, STX16,
NIBAN2, RBM42, BMS1, AVEN, ZFYVE21, KANK2, MSL2, ESCO2, AFF4, CENPL, MYB, STAG1, BCL2L11, MRPL10, MBOAT7, SOCS2, HOOK3, EXOC5, PPFIA3, SOCS1, MSRB1, ZNF527, KANSL3, ATP13A1, MAZ,
POLE, ICAM4, STRN, DHRS13, SLC35A4, ADCK5, PDE4A, BLTP2, ZNF543, RESF1, TONSL, TOP3B, DGAT1, ACAD9, MLLT3, ZNF619, COPS3, AREG, HMGB1, ZCCHC2, ORMDL1, HEMK1, OSBPL8, VPS26A, ARL6IP4,
SCLY, NR4A3, NSFL1C, XRCC3, FAAH, SLC25A19, MRPL44, DARS2, DRG2, PARK7, SRRM2, GTF3C2, TFDP1, VPS37C, EIF4G2, GTF3C6, ZNF670-ZNF695, PA2G4, ZNF594, CNBD2, PDF, CLASRP, ZC3HAV1, CTPS1, USP38,
C1GALT1, NDEL1, TMEM237, FOXN2, THSD8, OAZ2, TMEM87A, PARP12, SLC33A1, BBS9, WDR47, GPR35, RERE, PEDS1-UBE2V1, ZNF322, MINDY2, CHCHD1, VCF1, KLLN, SEPTIN2, SH2D3C, MMEL1, COIL, PRELID3A, MTMR9,
MISP3, ZNF146, PSMD2, ZNF292, NHLRC4, FMC1, CYP46A1, CLUH, GFER, VIP, TXNIP, GASK1B, HNRNPL, CCNDBP1, ZNF7, RPP14, NLGN2, CHRNA4, PHF23, NAPA, RPAIN, C22orf46P, ZNF274, TOLLIP, URGCP,
CACNA2D4, HMG20B, GSTA4, ATF3, NUMA1, DDX51, SAP130, POGLUT1, POLH, MFSD8, MYC, PPP1R12B, MRPL24, SHCBP1, OSBPL2, KHNYN, RFX1, ANKRD13C, CKS1B, TBC1D17, SCAPER, HP1BP3, PRMT2IP, WNT7B, NCBP2,
TBCA, SRXN1, MINDY3, C1QBP, APOLD1, SMARCD2, VHL, DHRS12, RPL14, ZSWIM6, RELL2, KLF1, GPR108, PGRMC2, LCMT2, LDB1, OXCT1, HUWE1, XPO6, AATF, ZNF391, WBP4, SLC22A31, XKR9, FADS1,
KMT2A, MTCH1, MAST1, PRAME, RBM6, PCID2, DHRS3, FADS2, DUX4, IER3, CRLS1, CDK19, LTAP1, PHTF2, GALT, NABP1, BAD, HIRA, ATXN7L3, CDK8, TIGD2, RAB6A, ZFP36L2, PPP2R5E, RPL15,
PIGO, KRIT1, DBF4, SPHK2, RPL36, TTLL11, ZSCAN32, TFB1M, OTUD7B, MAML1, SUCLA2, MYZAP, ACTL6A, HEMK2, DNAJA1, SMAP1, FBH1, ADAT3, DIABLO, MPC2, ZCCHC4, PPP1R8, WDR43, WDFY2, ANK1,
HDHD2, ZBTB3, GCC2, EPS8, SPRYD7, EIF2B1, ABCD3, PLEC, AURKAIP1, RPTOR, LIPT2, SPTBN4, NFATC3, ZFYVE19, ODC1, MTNAP1, STAT2, DRAP1, RSAD2, TNFSF9, HSPG2, PDXDC1, CSNK1A1, ACTMAP, HRAS,
PTMA, ZNF232, B3GNT5, SH2B3, SPIDR, DSTYK, ABCA3, IL27RA, PPAT, DUSP23, ZNF341, MISO1, GDAP2, CRYBB2, PPM1K, COQ2, CUL7, INO80E, ANKRD16, TRMT11, PAICS, SLC25A36, ZBTB35, SAR1B, RBSN,
IKZF5, EXOSC10, SGK1, TESK2, ZNF672, SNX16, ARMH3, TRAPPC2L, DDX23, ZNF174, HLTF, ZNF461, RSRC1, RAB21, TMEM39A, TMEM143, ZNF675, CA2, FNBP4, PIGV, ZNF471, CDIN1, CEP44, DST, UBE2QL1,
SPTLC2, AFG3L2, OTUD6B, PRAF2, DALRD3, TSEN34, HMGB2, AHDC1, MIDN, CKLF, GTF2H3, ATIC, ELOF1, RHEB, ABHD11, NCDN, CDT1, TRA2B, ANO10, UBAC2, ENPP3, UTP23, RAP2B, RNF144A, AIRIM,
UBE2G1, PIGQ, RALGDS, LMNB1, EIF3D, TAOK2, RAVER1, ZNF184, EIF4ENIF1, NOD1, MZT2B, KICS2, CCDC18, KLHL21, DPY19L4, DOLK, G3BP2, NIPBL, CAPZA1, CELSR3, MANBAL, IGFBP7, SRR, DNAJB2, TAF5L,
ABHD13, TRIM58, TAF1C, SPAST, ELANE, MYO10, NUP93, DECR2, CRELD2, LRRC63, CABLES2, SYNGR4, BEND6, ZNF549, ZNF788P, DCPH1, APTX, GALNS, CYREN, JKAMP, UFSP2, PIGS, GCAT, RGL2, GANC,
TSPAN17, CILK1, CDIPT, ZNF134, ATP8B3, TMEM18, NDUFA13, MTF2, RAB8A, HCN2, C19orf73, SFXN3, RFK, MBOAT1, PJA2, UBTF, BRSK1, HBA2, KCTD21, CTTN, C16orf95, FBXL13, TBL2, PIGG, NXF1,
RNF19B, MMS19, DOCK6, DELE1, MAP2, RBM14, SYT7, SIAE, AHCTF1, PABPC1, TP53BP1, C2orf68, TOMM20, CNNM2, GATAD1, FKBP15, NEURL2, PROCA1, KIAA1328, FERMT3, POLN, GLT8D1, MVD, GAD1, TMEM38A,
ZNF544, SPMIP8, PANK3, SGMS1, ZNF699, DCAF6, GAK, SFSWAP, SIVA1, AP3M2, RIC8A, RPL18, ZCCHC9, HSPA9, SLC40A1, RBM45, CORO1C, TSPAN10, WWC2, LRRC58, CBLN3, POLD3, UTP15, CCDC148, VAMP4,
MIOS, KIF1B, PSMD8, GNA13, PPIG, ST20, ARHGEF37, UBE2L3, SETD2, ACAT1, WRAP53, SLC25A3, NIBAN3, CENPF, LRTOMT, MED4, ATP9B, TSLIG1, FOXK2, NCOA3, UPF3B, TLE5, VPS4B, POC1A, DHX35,
SDHB, CLTC, SF3B5, ETNK1, RMND1, YBEY, GTF2F2, TRNAU1AP, TMEM43, ZNF180, CLUL1, SYCE2, ARL5A, LIG4, RBL2, PCGF3, HGSNAT, TET3, CCL25, KIAA0319L, ZNF605, HECA, ZNF331, VPS13C, REEP5,
RBL1, UBE2D4, ANKLE1, CD55, IPO11, PHF21A, TRMU, ZNF443, STAM2, DKKL1, TIMP3, KGD4, RANBP1, KHK, SPRY4, LUC7L2, EEIG2, KIF11, NPC2, SYPL1, ACTRT3, CCDC187, GGA1, DDX5, RHOF,
NEK8, MFAP3, DNASE2, RHCE, ASAH1, RPS11, BUB3, CAPN2, TUBA4A, RNF44, CPNE7, PIP5K1C, GVQW3, RNF6, LRRC46, ME3, EIF5B, NANP, USPL1, NDUFAF6, VPS18, PRKAR1B, ZC3H6, EEF2, CLN5,
MOB3A, CLTB, CSNK1D, CTSA, DCUN1D2, SRBD1, MTHFS, APPBP2, RCAN1, UBE2I, UVRAG, PSMB7, GALC, TMEM167B, CFAP57, CD300A, IFT56, FNDC11, ARPC5, KLF13, STARD9, KYAT1, SETD3, RNF138, PGK1,
PARP1, PNRC1, BBOF1, PIGZ, CDIP1, CHMP6, CR1L, RRAS, ITPR2, HPS4, RIPK1, RUSF1, NCBP1, NUP188, LASP1, NME8, ZNF416, MAN1B1, POLD1, SPATA33, ZNF789, UBE2K, FGFRL1, SH3BGRL3, QNG1,
TRMT2A, CD68, SOS1, AP5M1, ZNF140, SAPCD2, ZNF419, ATF7IP, METTL8, CS, AP1M1, TEAD2, ZNF84, LACTB2, RMDN2, DBNL, CIB1, ZNF687, CPOX, VEZT, NPY2R, ITGA4, AKT1S1, EIF2D, GDPGP1,
WWC3, STXBP1, MIEN1, RALGAPA2, MFSD12, SMC4, NCAPH2, PDHX, LOC112694756, PRPF38A, SLC7A5, CCNK, VPS28, BRF1, SEH1L, TIGD7, NBPF1, CEP97, VPS37B, INTS9, PPP4R3A, FUT8, ENHO, LCP1, CHFR,
TBC1D22A, AGBL5, ZNF75A, PRPF38B, ANAPC13, GPKOW, RGS5, TRIM68, CCNL1, GHRHR, LMF2, ACTR5, RNF217, TRMT5, DYNC2I1, GPHN, SCAMP5, CDK2AP2, AAAS, EPDR1, ZNF25, SYNRG, HSD11B1L, MPDZ, CALR,
PEX10, GORASP2, STX10, DMAP1, NR1H3, RPS19, SPRYD4, OR11L1, SOX9, GABPB1, TSTD2, IDE, ABHD17B, PER2, IER2, ZNF846, SNX3, H3-3A, PPM1G, COA1, CCPG1, DHRS1, KTI12, ISG20, ALOXE3,
RPL13A, USP35, NDUFAF3, RABIF, HECTD1, MBD4, POLDIP2, ZNF329, TMEM64, JARID2, RPUSD1, IFNAR2, REXO1, RNF111, MPDU1, ATAD3B, AURKA, C5orf24, KATNA1, CHMP4A, MCEE, SRD5A3, RBBP4, QTRT1, ZNF700,
PHF3, CKLF-CMTM1, AP2A2, RSBN1, MRPL34, USP10, TCF12, TFRC, HBA1, MT2A, PLAGL2, MAP3K8, KDM2A, SLC7A6, GCSH, PRELID2, APEH, RNPS1, AGL, FAM161A, RASGEF1B, SCO2, CACTIN, TAF3, TAB1,
TATDN2, FEM1B, NDC1, ATP5PD, CALM3, MMUT, YJU2B, CCDC88A, TMEM126A, CENPQ, FKBP10, ZBTB45, TRIP10, PELP1, SCAND1, FER, IREB2, DHODH, RCL1, NAA50, RHOT2, NRBP2, TSN, PARP3, SLC43A2,
ZNF268, HBM, DNAAF3, CFL1, HINT3, NFIA, FOXP1, SETD1B, AHCYL1, DGKE, PIK3R1, MTCH2, ZNF561, ASB1, KDM3B, SLC31A1, GDI2, RELT, ITGB7, YBX1, LEPROT, ARL4A, FAM86B1, SLC4A1AP, ATAD2,
COLEC11, STX16-NPEPL1, EXD1, RIPOR3, ZNF844, ZSWIM4, NIFK, CAPRIN2, BRPF1, BEND3, AK6, ABCA7, ZNF721, ZFP14, DCAF17, ACP2, ZNF670, MAPKBP1, PAXBP1, GATAD2A, ZNF582, MKRN1, FAM76B, DESI2, RWDD1,
TTL, MYO9B, PLEKHA8, MRFAP1, TP53, CTCF, MATR3, COPS5, KMT2D, DNAJC27, ZC3H13, STKLD1, MLF2, CARD19, DRG1, SMG1, CC2D1B, ZNF565, ZNF488, MRPS23, THEM6, FGD6, MCM3AP, RPAP3, CCDC91,
CTDNEP1, TMED5, ZNF569, ZNF638, MRPL53, SHANK2, CAGE1, MRPL54, BTBD2, SPTB, ZNF783, ETV2, CAPN15, PTOV1, CPQ, RAB11A, ULK3, TEX30, PRC1, C2CD3, BLOC1S4, LTBP3, ARRDC2, BNIP1, PRKAB2,
AMN1, TNFAIP1, APBB3, STK32C, MGAT1, ZFP69, ZNF606, ADD1, TPGS2, ATP6V0D1, PTPN4, ZNF132, ZNF525, SNX22, SURF4, NUF2, SUCLG1, ATXN7L3B, SMPD4, ISOC1, CHD4, RNASE4, ZNF799, SNPH, ZBED8,
ENTPD5, HDLBP, TRIP12, H2AZ2, POLM, ZNF350, ZNF610, ELOVL1, TMEM161B, ABHD5, UBQLN1, NCOR2, CEP295, RFPL2, UBXN2A, CEP120, ACADSB, LRIG2, FAM114A2, EDRF1, TMED1, ZNF570, CFAP410, SUMF1, ZNF251,
BRK1, LEPR, CAV1, POFUT1, LAMA5, PQBP1, PSTK, ZNF426, FAABTP, RNF213, SLC25A16, SNRPB, POMGNT1, KREMEN1, FBXW7, RSRC2, UBAP2L, IKBIP, SLC35E3, EBNA1BP2, USP6NL, CTDSP1, ZIK1, ZNF227, RRP9,
RNF170, GADD45B, SLC38A2, ATL3, SF3A2, PPAN, UCHL5, CAT, MED23, CD58, HUS1, RANBP9, EEF1D, WWOX, RAD17, ABHD18, HADHA, NKTR, C18orf21, UBE2V1, IFT20, STK11IP, TLL2, NOP9, MYORG,
YTHDF3, CDA, PIERCE2, TOP1, TSTD3P, TMEM87B, ABCB10, IZUMO4, ASNS, ATP6V1A, CRAT, DTWD1, SECISBP2, BRIP1, PDE6D, GLIS2, RNASE11, ATP6V0C, SLC35B3, ITGA3, MRPS33, PPIA, RASSF1, GAR1, HMGCR,
RNF220, SCN4A, HIKESHI, LYSMD3, SBNO2, MICAL3, METTL26, ASMTL, SNX8, CENPA, PXMP2, LRIF1, VMA12, FXN, ZNF875, DNAAF5, FGGY, CPLANE2, EVI5L, SIGMAR1, RTN3, HAUS8, RTL10, MYL12B, CDYL,
ANKRD13D, ENTPD6, NHERF1, SRRD, APAF1, RNF168, DDX19A, EP300, ADISSP, C14orf93, XPOT, DTWD2, CENPC, GCLM, C19orf38, IBA57, ZMPSTE24, ALKBH5, BRD2, TCP1, ZNF718, ARF4, CFAP96, CIC, HES5,
CRACD, SCAND3, PSMF1, TMED4, NDUFS7, FLYWCH2, NUP88, SCAF1, CCDC186, SSBP2, SERAC1, GSE1, PDGFB, ATR, SMIM24, SGSM1, METTL13, ANKRD24, CPEB2, STT3B, RANBP2, CDC37L1, TM2D2, IMP3, LIPA,
CYP51A1, SPA17, C9orf85, SMAD2, ABCB6, TMEM259, C1orf174, ANP32B, MPV17L2, ZNF382, WDR45B, SDHAF2, CYB561D2, HSPE1-MOB4, HDAC1, NAA15, UBALD2, CASC3, JAGN1, AKR1A1, STIM2, CHERP, MKRN2, PALM, MSLNL,
PLD6, NR2C2, C16orf89, TMEM131L, FAM117B, IFRD2, SLC27A5, PLEKHH3, PARP2, HROB, GSTP1, EPC2, APIP, VPS33B, ADAM9, PARVB, CSPP1, ZNF438, MAN1C1, ALYREF, TEX9, ASH2L, ZNRF2, LETMD1, GTPBP10,
MAP1LC3B, ORC1, WRNIP1, YARS1, ESPNL, ZCCHC7, BAG1, CDKN2D, SLC29A4, WDR3, POLR2G, DCK, SARDH, LZTS3, GEMIN2, USP39, POLRMT, CD99, ALG10B, PKN3, LOC441493, PPP1R3E, TBC1D10C, THAP12, POR,
GAB1, SNRPA, TOB1, RGCC, CDKN2C, NPL, FBXL8, CALM2, TUBA1B, MYDGF, SUPT7L, SUN1, PMM1, KHSRP, MZT2A, ZNF790, DONSON, RUNDC3B, ATRX, PRDX2, RASIP1, HDAC3, RAF1, MORC2, NOC4L,
TMEM256, ARHGEF1, TMEM185B, SERF2, SNX5, KNL1, NUCB2, B9D1, VARS1, SRSF6, MRPS28, FBXO30, FAM222B, STK11, PFKFB3, NCAPD3, ADPRS, TBCD, ZNF398, CD2BP2, ZNF627, HSPBP1, SMIM7, CDK12, SCAMP1,
VPS4A, GALK1, CEP63, UBXN6, MCRIP2, ZDHHC12, INPPL1, MAPDA, PNO1, TAF7, SNAPC2, TMEM135, RIOK1, PLEKHM3, ZDHHC14, ADIPOR2, RPL23, FAM227B, EEA1, EPB41, HBQ1, LRRC8A, SIN3B, FAM53A, GNB1L,
TMEM250, NDFIP2, LMNA, ST8SIA4, TIPARP, MICOS13, GGNBP2, ZNF3, KIAA1143, ANKRD9, ZC2HC1C, TK2, ZFP82, ARID1A, ZNF410, HTD2, LARP1B, ARMC5, TADA1, KCNB1, CEP83, VEGFA, SPSB1, GSK3A, PTGDS,
DNAAF10, SNAPC3, ANKRD13C-DT, BECN1, SMIM8, SHOC2, ZMYND19, MKNK2, AMIGO3, TACC1, TMEM60, FGFR4, ARID2, ZNF226, RFESD, ARPC3, KIF15, NT5M, PPP6R1, SRSF3, RPL13, FANCA, CHIC2, ADNP2, TREX1,
CD7, SUMO2, MRPS14, DDX41, PDHB, NADK2, NUSAP1, SUMO3, KDM4B, SETD6, MCUB, MYO18B, SAYSD1, NDRG1, RPA2, PPME1, ZNF91, MRPL18, INKA1, TXNDC9, ARRDC3, DEPDC5, CEP95, ZNF8, ARAP1,
ZNF761, SIL1, RGS10, CARTPT, GGA3, SLC38A6, PEDS1, DCLRE1B, HSPE1, ZFR, TRIM13, SAP30, OIP5, SEC31A, MOSPD3, POLR1F, ACSL6, MRPS7, CSNK1G2, LSM14B, POFUT3, ITGA2B, PRKAA1, DAZAP1, COX18,
GARIN5A, RASL11A, BCOR, LIMD1, DUS3L, IFT140, ARMC10, RHBDD3, SLBP, FKBP14, ZNF548, ZNF529, WDFY1, NCOA2, SP4, ANAPC7, CA5B, SAR1A, HSDL2, ACYP1, MTFP1, IPPK, MYO1C, PTDSS2, ANKIB1,
MAN2C1, POM121, NFE2L2, CENPU, PPP6C, IFNAR1, SNX4, UBE3C, PRR5, CEMP1, PCBD2, DEPDC1
